# chloride transmembrane transport

Organism: Sus scrofa
Source: Gene Ontology annotations
Aspect: biological process
Evidence codes: IBA biological aspect of ancestor; IEA electronic annotation; ISS sequence or structural similarity

The process in which chloride is transported across a membrane.

Genes annotated directly (2):
- CFTR (CF transmembrane conductance regulator): involved in, IBA; IEA; ISS
- BEST1 (bestrophin 1): involved in, IEA; IBA

Genes annotated directly: involved in, IEA (52):
CLCA2 SLC12A9 UCP2 GABRG2 SLC12A2 SLC12A8 LOC100518860 TTYH2 CLCN4 CLIC6 CLCN2 SLC12A6 SLC1A1 LOC110255845 SLC12A5 GLRB SLC12A3 GABRB2 SLC4A2 SLC6A2 CLCA4 SLC4A3 LOC106505329 SLC1A4 VWF
ANO5 CLCNK SLC4A1 SLC12A7 LRRC8A SLC4A8 KCNK1 CLCC1 SLC4A9 LOC102167784 CLCN1 CLIC2 OCA2 LOC100152536 TMC4 ANO8 CLCA1 SLC12A1 CLIC3 CLCN6 TTYH3 CLIC4 LOC100512780 SLC1A3 TTYH1
BSND SLC12A4

Genes annotated directly: involved in, IBA (26):
- BEST2 (bestrophin 2)
- BEST3 (bestrophin 3)
- BEST4 (bestrophin 4)
- CLCN5 (chloride voltage-gated channel 5)
- CLCN7 (chloride voltage-gated channel 7)
- GABRA3 (gamma-aminobutyric acid type A receptor subunit alpha3)
- GABRA5 (gamma-aminobutyric acid type A receptor subunit alpha5)
- GABRA6 (gamma-aminobutyric acid type A receptor subunit alpha6)
- GABRE (gamma-aminobutyric acid type A receptor subunit epsilon)
- GABRG1 (gamma-aminobutyric acid type A receptor subunit gamma1)
- GABRG3 (gamma-aminobutyric acid type A receptor subunit gamma3)
- GABRP (gamma-aminobutyric acid type A receptor subunit pi)
- GABRQ (gamma-aminobutyric acid type A receptor subunit theta)
- GABRR1 (gamma-aminobutyric acid type A receptor subunit rho1)
- GABRR2 (gamma-aminobutyric acid type A receptor subunit rho2)
- GABRR3 (gamma-aminobutyric acid type A receptor subunit rho3)
- SLC26A1 (solute carrier family 26 member 1)
- SLC26A10 (solute carrier family 26 member 10)
- SLC26A11 (solute carrier family 26 member 11)
- SLC26A2 (solute carrier family 26 member 2)
- SLC26A3 (solute carrier family 26 member 3)
- SLC26A4 (solute carrier family 26 member 4)
- SLC26A5 (solute carrier family 26 member 5)
- SLC26A6 (solute carrier family 26 member 6)
- SLC26A7 (solute carrier family 26 member 7)
- SLC26A8 (solute carrier family 26 member 8)

Genes annotated directly: involved in, IBA; IEA (11):
- ANO10 (anoctamin 10)
- CLCN3 (chloride voltage-gated channel 3)
- GABRA1 (gamma-aminobutyric acid type A receptor subunit alpha1)
- GABRA4 (gamma-aminobutyric acid type A receptor subunit alpha4)
- GABRB1 (gamma-aminobutyric acid type A receptor subunit beta1)
- GABRB3 (gamma-aminobutyric acid type A receptor subunit beta3)
- GLRA1 (glycine receptor alpha 1)
- GLRA2 (glycine receptor alpha 2)
- GLRA3 (glycine receptor alpha 3)
- LOC100525376 (glycine receptor subunit alpha-4)
- SLC26A9 (solute carrier family 26 member 9)

Identifier: GO:1902476
Parent terms: is a chloride transport; is a monoatomic anion transmembrane transport
